Organism: Xenopus laevis
Source: Gene Ontology annotations
Aspect: biological process
Evidence codes: IEA electronic annotation

Genes annotated directly (3):
- dtd1.L (D-aminoacyl-tRNA deacylase 1 L homeolog): acts upstream of or within, IEA
- rars2.S (arginyl-tRNA synthetase 2, mitochondrial S homeolog): acts upstream of or within, IEA
- dalrd3.L (DALR anticodon binding domain containing 3 L homeolog): acts upstream of or within, IEA

Further genes annotated to more specific terms (132):
- wars1.L (tryptophanyl-tRNA synthetase 1 L homeolog)
- iars2.L (isoleucyl-tRNA synthetase 2, mitochondrial L homeolog)
- elp4.S (elongator acetyltransferase complex subunit 4 S homeolog)
- trnt1.L
- ears2.L (glutamyl-tRNA synthetase 2, mitochondrial L homeolog)
- pusl1.L (pseudouridine synthase like 1 L homeolog)
- rpp14.S (ribonuclease P/MRP 14kDa subunit S homeolog)
- rtcb.S (RNA 2',3'-cyclic phosphate and 5'-OH ligase S homeolog)
- trmt9b.S
- mars1.S (methionyl-tRNA synthetase 1 S homeolog)
- trmt61a.L
- prorp.L (protein only RNase P catalytic subunit L homeolog)
- znf143.S (zinc finger protein 143 S homeolog)
- qtrt2.L (queuine tRNA-ribosyltransferase accessory subunit 2 L homeolog)
- gtpbp3.S (GTP binding protein 3, mitochondrial S homeolog)
- alkbh8.S
- qtrt1.S (queuine tRNA-ribosyltransferase 1 S homeolog)
- mettl6.L
- thg1l.L (tRNA-histidine guanylyltransferase 1-like L homeolog)
- tsen2.L
- nars2.S (asparaginyl-tRNA synthetase 2, mitochondrial S homeolog)
- iars1.L (isoleucyl-tRNA synthetase 1 L homeolog)
- kars1.S (lysyl-tRNA synthetase 1 S homeolog)
- trit1.L
- trmt6.S
- iars1.S (isoleucyl-tRNA synthetase 1 S homeolog)
- lars2.L (leucyl-tRNA synthetase 2 L homeolog)
- kars1.L (lysyl-tRNA synthetase 1 L homeolog)
- sars1.L (seryl-tRNA synthetase 1 L homeolog)
- rpp40.L (ribonuclease P/MRP 40kDa subunit L homeolog)
- dus4l.L (dihydrouridine synthase 4-like L homeolog)
- pop7.L (POP7 homolog, ribonuclease P/MRP subunit L homeolog)
- nars1.L (asparaginyl-tRNA synthetase 1 L homeolog)
- dus2.L (dihydrouridine synthase 2 L homeolog)
- osgepl1.L (O-sialoglycoprotein endopeptidase-like 1 L homeolog)
- qrsl1.L (QRSL1, glutaminyl-tRNA amidotransferase subunit A L homeolog)
- clp1.L (cleavage factor polyribonucleotide kinase subunit 1 L homeolog)
- elp2.S (elongator acetyltransferase complex subunit 2 S homeolog)
- trmt5.L
- trmt9b.L
- hars1.L (histidyl-tRNA synthetase 1 L homeolog)
- farsb.L (phenylalanyl-tRNA synthetase subunit beta L homeolog)
- eprs1.L (glutamyl-prolyl-tRNA synthetase 1 L homeolog)
- mars1.L (methionyl-tRNA synthetase 1 L homeolog)
- nars1.S (asparaginyl-tRNA synthetase 1 S homeolog)
- tyw2.L
- osgep.L (O-sialoglycoprotein endopeptidase L homeolog)
- pars2.L (prolyl-tRNA synthetase 2, mitochondrial L homeolog)
- trmt61b.L
- sars1.S (seryl-tRNA synthetase 1 S homeolog)
- lars1.L (leucyl-tRNA synthetase 1 L homeolog)
- ctu2.L (cytosolic thiouridylase subunit 2 L homeolog)
- sars2.L (seryl-tRNA synthetase 2, mitochondrial L homeolog)
- dars2.L (aspartyl-tRNA synthetase 2, mitochondrial L homeolog)
- mars2.L (methionyl-tRNA synthetase 2, mitochondrial L homeolog)
- qars1.L (glutaminyl-tRNA synthetase 1 L homeolog)
- wars2.L
- gatc.L (glutamyl-tRNA(Gln) amidotransferase, subunit C L homeolog)
- alkbh1.L (alkB homolog 1, histone H2A dioxygenase L homeolog)
- ears2.S (glutamyl-tRNA synthetase 2, mitochondrial S homeolog)
- trmt6.L
- aars2.L (alanyl-tRNA synthetase 2, mitochondrial L homeolog)
- wdr4.S (WD repeat domain 4 S homeolog)
- kiaa1456l.L (kiaa1456 like L homeolog)
- tsen15.S
- rpp30.L (ribonuclease P/MRP 30kDa subunit L homeolog)
- wars1.S (tryptophanyl-tRNA synthetase 1 S homeolog)
- adat2.L (adenosine deaminase, tRNA-specific 2 L homeolog)
- kti12.L (KTI12 chromatin associated homolog L homeolog)
- dars1.L (aspartyl-tRNA synthetase 1 L homeolog)
- elp1.S (elongator acetyltransferase complex subunit 1S homeolog)
- aarsd1.L (alanyl-tRNA synthetase domain containing 1 L homeolog)
- dtwd1.L (DTW domain containing 1 L homeolog)
- vars2.L (valyl-tRNA synthetase 2, mitochondrial L homeolog)
- wars2.S
- trnt1.S
- farsa.L (phenylalanyl-tRNA synthetase subunit alpha L homeolog)
- hars2.L (histidyl-tRNA synthetase 2 L homeolog)
- pus10.S (pseudouridine synthase 10 S homeolog)
- cars2.L (cysteinyl-tRNA synthetase 2, mitochondrial L homeolog)
- gars1.S (glycyl-tRNA synthetase 1 S homeolog)
- mtfmt.L (mitochondrial methionyl-tRNA formyltransferase L homeolog)
- pop5.L (POP5 homolog, ribonuclease P/MRP subunit L homeolog)
- sepsecs.L
- trmt10c.L
- elp3.L (elongator acetyltransferase complex subunit 3 L homeolog)
- lrrc47.L (leucine rich repeat containing 47 L homeolog)
- pus1.S (pseudouridylate synthase 1 S homeolog)
- mettl1.L
- rtraf.L (RNA transcription, translation and transport factor L homeolog)
- thumpd1.L (THUMP domain containing 1 L homeolog)
- dus1l.S (dihydrouridine synthase 1-like S homeolog)
- nat10.L (N-acetyltransferase 10 (GCN5-related) L homeolog)
- eprs1.S (glutamyl-prolyl-tRNA synthetase 1 S homeolog)
- pop4.L (POP4 homolog, ribonuclease P/MRP subunit L homeolog)
- zbtb8os.L (zinc finger and BTB domain containing 8 opposite strand L homeolog)
- trmt1l.S
- rars1.S (arginyl-tRNA synthetase 1 S homeolog)
- gars1.L (glycyl-tRNA synthetase 1 L homeolog)
- gatb.L (glutamyl-tRNA(Gln) amidotransferase, subunit B L homeolog)
- rtcb.L (RNA 2',3'-cyclic phosphate and 5'-OH ligase L homeolog)
- qtman.S (queuosine-tRNA mannosyltransferase S homeolog)
- trmt10c.S
- dars1.S (aspartyl-tRNA synthetase 1 S homeolog)
- vars1.S (valyl-tRNA synthetase 1 S homeolog)
- dtwd2.L (DTW domain containing 2 L homeolog)
- ctu1.L (cytosolic thiouridylase subunit 1 L homeolog)
- pop7.S (POP7 homolog, ribonuclease P/MRP subunit S homeolog)
- tars1.L (threonyl-tRNA synthetase 1 L homeolog)
- urm1.S (ubiquitin related modifier 1 S homeolog)
- mocs3.L (molybdenum cofactor synthesis 3 L homeolog)
- trmt1.S
- tyw1.S (tRNA-yW synthesizing protein 1 homolog S homeolog)
- elp6.L (elongator acetyltransferase complex subunit 6 L homeolog)
- dus3l.L (dihydrouridine synthase 3-like L homeolog)
- cdkal1.S (CDK5 regulatory subunit associated protein 1-like 1 S homeolog)
- pop1.L (POP1 homolog, ribonuclease P/MRP subunit L homeolog)
- farsa.S (phenylalanyl-tRNA synthetase subunit alpha S homeolog)
- dus1l.L (dihydrouridine synthase 1-like L homeolog)
- mettl6.S
- cars1.S (cysteinyl-tRNA synthetase 1 S homeolog)
- cdk5rap1.L (CDK5 regulatory subunit associated protein 1 L homeolog)
- yars1.S (tyrosyl-tRNA synthetase 1 S homeolog)
- trmt1.L
- thumpd1.S (THUMP domain containing 1 S homeolog)
- tsen34.L
- trmt13.L
- yars1.L (tyrosyl-tRNA synthetase 1 L homeolog)
- ddx1.L (DEAD/H-box helicase 1 L homeolog)
- fars2.L (phenylalanyl-tRNA synthetase 2, mitochondrial L homeolog)
- nsun2.S (NOP2/Sun RNA methyltransferase 2 S homeolog)
- rpp38.S (ribonuclease P/MRP 38kDa subunit S homeolog)

GO term: tRNA metabolic process
The chemical reactions and pathways involving tRNA, transfer RNA, a class of relatively small RNA molecules responsible for mediating the insertion of amino acids into the sequence of nascent polypeptide chains during protein synthesis. Transfer RNA is characterized by the presence of many unusual minor bases, the function of which has not been completely established.
Identifier: GO:0006399
Synonyms: tRNA metabolism
Parent terms: is a RNA metabolic process
Child terms with annotated genes: tRNA processing (80); tRNA transcription (1); tRNA aminoacylation (53)
